# nuclear mRNA surveillance of mRNP export

Organism: Schizosaccharomyces pombe
Source: Gene Ontology annotations
Aspect: biological process
Evidence codes: IBA biological aspect of ancestor; ISO sequence orthology

The set of processes involved in identifying and degrading incorrectly formed or aberrant nuclear mRNPs docked at the nuclear pore complex prior to export to the cytoplasm.

Genes annotated directly (1):
- swt1 (RNA endoribonuclease): involved in, ISO; IBA

Identifier: GO:0071032
Synonyms: nuclear mRNA catabolic process of mRNAs in aberrant mRNPs; nuclear mRNA quality control of mRNAs in aberrant mRNPs
Parent terms: is a nuclear mRNA surveillance
